abnormal ectoplacental cone morphology
Mus musculus, Mouse Genome Informatics, Mammalian Phenotype annotations of single-gene genotypes

any structural anomaly of the thickened trophoblast of the blastocyst in rodents that becomes the fetal portion of the placenta

Identifier: MP:0005032
Synonyms: abnormal epamniotic cone
Parent terms: is a abnormal placenta morphology; is a abnormal polar trophectoderm morphology
Child terms with annotated genes: absent ectoplacental cone (7); small ectoplacental cone (13)

Genes whose perturbation gives this phenotype (18):
- Atad3a (ATPase family, AAA domain containing 3A): Atad3a<Gt(E118D03)Wrst>/Atad3a<Gt(E118D03)Wrst> PMID:23372768
- Aurkb (aurora kinase B): Aurkb<tm1.2Mama>/Aurkb<tm2.2Mama> PMID:21613325
- Cr1l (complement C3b/C4b receptor 1 like): Cr1l<tm1Hmo>/Cr1l<tm1Hmo> PMID:10642554
- Cxxc1 (CXXC finger protein 1): Cxxc1<tm1Skk>/Cxxc1<tm1Skk> PMID:11604496
- Dhx9 (DExH-box helicase 9): Dhx9<tm1Ehl>/Dhx9<tm1Ehl> PMID:9811865
- Dnmt3l (DNA methyltransferase 3-like): Dnmt3l<tm1Bes>/Dnmt3l<tm1Bes> PMID:11719692
- Erf (Ets2 repressor factor): Erf<tm1Gmav>/Erf<tm1Gmav> PMID:17502352
- Ets2 (Ets proto-oncogene 2, transcription factor): Ets2<tm1Rgo>/Ets2<tm1Rgo> PMID:9573048
- Fbxl5 (F-box and leucine-rich repeat protein 5): Fbxl5<tm1Kei>/Fbxl5<tm1Kei> PMID:21907140
- Hemk2 (HemK methyltransferase 2, ETF1 glutamine and histone H4 lysine): N6amt1<tm1Gxu>/N6amt1<tm1Gxu> PMID:20606008
- Lama1 (laminin, alpha 1): Lama1<tm1.1Olf>/Lama1<tm1.1Olf> PMID:16100707
- Prl4a1 (prolactin family 4, subfamily a, member 1): Prl4a1<tm1Soar>/Prl4a1<tm1Soar> PMID:15545614
- Ptbp1 (polypyrimidine tract binding protein 1): Ptbp1<tm1Msol>/Ptbp1<tm1Msol> PMID:21423341
- Rangap1 (RAN GTPase activating protein 1): Rangap1<Gt(U3neo)1B6Rul>/Rangap1<Gt(U3neo)1B6Rul> PMID:8314081
- Smad2 (SMAD family member 2): Smad2<tm1Cxd>/Smad2<tm1Cxd> PMID:9689088
- t (t-complex): t<w73>/t<w73> PMID:1003077
- Terf1 (telomeric repeat binding factor 1): Terf1<tm1Tdl>/Terf1<tm1Tdl> PMID:12944479
- Tsix (X (inactive)-specific transcript, opposite strand): Tsix<tm1Enl>/? PMID:11262229

Further genes annotated to more specific terms (18):
- Tfdp1 (transcription factor Dp 1)
- Ppp1r8 (protein phosphatase 1, regulatory subunit 8)
- Mapk1 (mitogen-activated protein kinase 1)
- Thbd (thrombomodulin)
- Rtel1 (regulator of telomere elongation helicase 1)
- Nf2 (neurofibromin 2)
- Tfap2c (transcription factor AP-2, gamma)
- Smad4 (SMAD family member 4)
- Chm (CHM Rab escort protein)
- Pnpla6 (patatin-like phospholipase domain containing 6)
- Pou2f1 (POU domain, class 2, transcription factor 1)
- Bptf (bromodomain PHD finger transcription factor)
- Hand1 (heart and neural crest derivatives expressed 1)
- Sox2 (SRY (sex determining region Y)-box 2)
- Gnpnat1 (glucosamine-phosphate N-acetyltransferase 1)
- Mtor (mechanistic target of rapamycin kinase)
- Nodal (nodal growth differentiation factor)
- Map2k1 (mitogen-activated protein kinase kinase 1)
